ubiquitin-ubiquitin ligase activity
Caenorhabditis elegans, Gene Ontology annotations

Isoenergetic transfer of ubiquitin from one protein to an existing ubiquitin chain via the reaction X-ubiquitin + Y-ubiquitin = Y-ubiquitin-ubiquitin + X, where both the X-ubiquitin and Y-ubiquitin-ubiquitin linkages are thioester bonds between the C-terminal glycine of ubiquitin and a sulfhydryl side group of a cysteine residue.

Identifier: GO:0034450
Synonyms: E4
Parent terms: is a ubiquitin protein ligase activity
Aspect: molecular function
Evidence codes: IBA biological aspect of ancestor; IDA direct assay; IEA electronic annotation

Genes annotated directly (2):
- ufd-2 (Ubiquitin conjugation factor E4 ufd-2): enables, IDA PMID:15294159; IDA PMID:27669035; IEA; IBA
- ubr-5 (E3 ubiquitin-protein ligase UBR5): enables, IBA
